# trimethoprim

Organism: Homo sapiens
Source: DSigDB
Evidence: text mining of abstracts

Genes named with it (185):
- PYCARD: PMID 23856191, 22969088, 22102247, 24869855, 20563570, 21880711
- CXCL2: PMID 23404483, 20001604, 23433011, 24048904, 24485454, 20643855
- CCL5: PMID 21824285, 21496497, 23954573, 23873335, 21389252, 23527127
- CSN2: PMID 21354644, 21296933, 22083425, 22265281, 23261377, 22884001
- ACSM3: PMID 20161732, 20554051, 20606063, 24391897, 22942290, 21787335
- SLC25A16: PMID 24603933, 21640564, 20521820, 22563906, 20800352, 22519439
- DECR1: PMID 21410224, 22751316, 21911834, 23036858, 20716293, 24940954
- ALB: PMID 20074917, 24768475, 23463640, 22443118, 22973414, 23178229
- ASRGL1: PMID 22642152, 25011695, 24607173, 20423302, 21574418, 24219068
- LDHA: PMID 22014738, 20850232, 22782478, 21599998, 21225560, 21410559
- CD4 (CD4 molecule): PMID 20585110, 24410938, 20185346, 22340703, 22218223, 23404685
- HMOX1 (heme oxygenase 1): PMID 20884648, 20091146, 23132816, 21689009, 23407058, 24781495
- PRF1: PMID 20860583, 24293008, 21537672, 22267737, 22919655, 22459852
- LCN1: PMID 24380750, 21040710, 23125119, 22347558, 24478560, 22165022
- IL10: PMID 22401157, 22566627, 23287018, 22991047, 23185315, 20798163
- FOXP3: PMID 22613090, 22211712, 22879902, 22957107, 22260624, 22211994
- RNASEH2A (ribonuclease H2 subunit A): PMID 22320452, 20732433, 20863705, 21683686, 22355527, 22528302
- PDC (phosducin): PMID 21963962, 24621294, 24987095, 23701405, 23770901, 22515480
- SLC52A2: PMID 22918548, 22092707, 24189495, 23969001, 21215683, 20528974
- ATP1A3: PMID 22805741, 21544197, 22168258, 20946824, 24288368, 21335373
- PR@: PMID 23788334, 24513161, 21325130, 21253657, 23324183, 23216828
- IL27: PMID 22634423, 22723642, 21707364, 23182712, 20956987, 22675469
- HSPA4: PMID 23325574, 24280225, 20561967, 21717204, 21781104, 21883283
- LNPEP: PMID 23406337, 20536777, 20004667, 21970994, 21539585, 22135968
- EPHB2: PMID 20234004, 19697996, 22982041, 22778761, 23306900, 20088823
- CXCR1: PMID 23404483, 21271738, 23433011, 22623338, 24356896, 22212606
- TAS2R62P: PMID 20558508, 22085364, 22499777, 22731490, 20603180, 20445987
- SH3PXD2A: PMID 20729070, 21947955, 21667668, 21809842, 23026312, 21497661
- COX8C: PMID 21382591, 21624980, 22374303, 23001144, 23001144, 23188510
- LCN2: PMID 19863663, 23082468, 23627612, 22075378, 22075378, 24803661
- LCT: PMID 20237980, 20512562, 20167073, 20465229, 23755685, 22233648
- MYD88: PMID 21555560, 24371569, 21792872, 21901151, 20865170, 22184724
- F3: PMID 20491980, 21737126, 22229520, 20615872, 21589900, 23697210
- PLXNA3 (plexin A3): PMID 20339891, 21427084, 23145888, 20060835, 20850522, 24025908
- USO1: PMID 21042315, 21923772, 24185589, 22098485, 23908767, 23028376
- EMP1: PMID 24342879, 24231121, 22099087, 23429694, 20603591, 24380396
- LYZ: PMID 20219683, 24107490, 20831775, 21602367, 22409257, 20662646
- TAF8: PMID 21431760, 22495933, 23941533, 22233882, 24167248, 20097826
- TAOK1: PMID 23083102, 23062058, 20233427, 21343350, 22819732, 22634339
- EGFR: PMID 23340842, 24514087, 24824752, 23799573, 23831709, 24635626
- GINS1 (GINS complex subunit 1): PMID 20858360, 20359332, 23264773, 20659690, 23492999, 23772377
- HFM1: PMID 21035377, 23664213, 21369762, 22029793, 20435912, 23955710
- ATP8A2 (ATPase phospholipid transporting 8A2): PMID 20075860, 20448902, 22628564, 21404580, 23357412, 22264495
- TYR: PMID 24735783, 23756730, 20371291, 23362183, 23500051, 20416376
- MAPK3: PMID 21669399, 21778192, 24992156, 21301905, 24159447, 21731758
- CSF3: PMID 23363492, 21345595, 23559492, 24598780, 23129755, 23471307
- IFNG: PMID 21624163, 23210996, 22771195, 24091697, 23816497, 24106006
- SERPINF2 (serpin family F member 2): PMID 22721731, 21722256, 22510157, 22347573, 23066386, 22143966
- DHFR: PMID 23817379, 21831637, 24492367, 20169085, 20578528, 23941571
- POMGNT2: PMID 22119266, 19463963, 23592721, 22878205, 21738312, 21968437
- TNF: PMID 25043620, 20035049, 22023124, 24031688, 24636859, 23835836
- MMP9: PMID 22137369, 23791859, 23791859, 24589361, 21518088, 21518088
- INS: PMID 21864939, 20971922, 24244014, 20439913, 21501636, 22172071
- RHO: PMID 21632619, 24595202, 24596284, 22290436, 22371320, 22170421
- PHETA1: PMID 22440389, 22226953, 24956784, 19996150, 22123072, 22430359
- LTF: PMID 21511407, 22400985, 23297181, 20143251, 20795767, 20512389
- CROT: PMID 20300860, 20221739, 19944735, 21056105, 20971195, 21663692
- MTR (5-methyltetrahydrofolate-homocysteine methyltransferase): PMID 20970200, 24936354, 20817872, 23777085, 25015513, 23179578
- CYP2B6: PMID 20974107, 20149764, 22687471, 21673132, 22569038, 23247148
- NDUFA2: PMID 21453706, 23934353, 20519113, 20177358, 23300789, 23810420
- HLA-DRB5: PMID 20144769, 23275943, 22889567, 21814857, 22729532, 22986285
- TP53: PMID 22069286, 23630228, 24768186, 20356371, 22864583, 21894435
- VEGFA (vascular endothelial growth factor A): PMID 20302942, 21068165, 19903738, 23784004, 23906761, 24366739
- POTEF: PMID 23204471, 24968323, 20630996, 21340023, 20212042, 21672524
- CYP2C8: PMID 21740382, 20558310, 22222580, 22310074, 23933175, 23307233
- PAGR1: PMID 21855577, 21531823, 23283337, 22203564, 22320452, 22518858
- ATP4A: PMID 23379752, 23216828, 23518163, 21537857, 24849914, 21846542
- ASPA: PMID 20198861, 23307516, 22349138, 21752342, 23127353, 20237063
- SLC7A1: PMID 22371343, 22566951, 22201529, 24516438, 23108829, 20889269
- AURKB: PMID 20529681, 21999169, 22142409, 21112235, 23435894, 22845497
- IL36G (interleukin 36 gamma): PMID 23182712, 23024274, 23189979, 21044323, 22375527, 21947740
- ATP1B1: PMID 20096592, 23011306, 23094603, 23201206, 23126322, 20444093
- CD86: PMID 24371254, 24915454, 21819757, 24006947, 20171611, 23018463
- HSPD1: PMID 21248099, 22284888, 20043915, 20043915, 20036437, 22156418
- TLR4: PMID 22586037, 24677440, 24766885, 20085657, 22707952, 22144495
- IL1B (interleukin 1 beta): PMID 20022387, 20490977, 20420914, 22141576, 20059467, 20679532
- IL18: PMID 23712018, 21565241, 21565241, 23600758, 21715688, 24019201
- CYLD: PMID 20423121, 23010051, 21117457, 20708910, 20140436, 23751558
- PLG: PMID 20444102, 22287006, 22881127, 22881127, 23118502, 23118502
- ARCN1: PMID 22793945, 22365728, 24511262, 23792312, 23206888, 20074591
- CTSH: PMID 23798396, 22488892, 20067320, 21784932, 22515297, 23950122
- BRIP1: PMID 22412985, 20201987, 21045367, 21206750, 23633951, 21945101
- SLC25A20: PMID 24485248, 24423273, 24955841, 20214983, 20596537, 21364296
- IFNA1: PMID 20400697, 22222875, 23817430, 20045026, 20233301, 21887255
- CCL4L2: PMID 23669271, 20636972, 24378036, 24373155, 20889314, 24282595
- CXCL1: PMID 22210917, 21045863, 20530797, 23433011, 21412806, 24048904
- TLR2: PMID 21292749, 20085657, 21736355, 21855334, 21855334, 21787495
- SUMF2: PMID 20042618, 20053690, 20185552, 21803770, 22012657, 22499995
- SGSM3: PMID 20207144, 20713980, 21465667, 22393921, 20456668, 20571112
- CD8A: PMID 20530268, 22244579, 23489657, 23089524, 22730545, 23396170
- CASP1 (caspase 1): PMID 23524146, 20221397, 20201017, 23712018, 22513803, 21687424
- TICAM1: PMID 21966536, 23836818, 20886104, 20952675, 21148557, 22123964
- CDT1 (chromatin licensing and DNA replication factor 1): PMID 20373322, 20385494, 22635270, 20088754, 20088754, 23646646
- PRDX2 (peroxiredoxin 2): PMID 20484678, 22056789, 22190937, 24931309, 21320185, 21037298
- REG3A: PMID 24577029, 20708354, 22547615, 20502529, 22341618, 23474016
- TLR1: PMID 22991536, 22889567, 23151486, 21560072, 21440311, 19780198
- KRT6B (keratin 6B): PMID 23051104, 22992557, 23212016, 23553615, 23636593, 22200556
- ABCA1: PMID 22374403, 21926162, 21396201, 20571112, 22858408, 22977090
- HSD17B6: PMID 22772153, 19788398, 22098466, 20704206, 21487198, 20613792
- HBB: PMID 22615349, 21645568, 23470816, 24487319, 19853304, 20450831
- TUBE1: PMID 20360068, 22162949, 22925649, 21339840, 23528827, 22639193
- NFKB1: PMID 20532209, 20107187, 21390224, 20044437, 22182736, 20498358
- GPX1: PMID 20666990, 21493887, 21357485, 21747953, 20799093, 21737497
- NFKB2: PMID 22044780, 22983717, 21111231, 23975431, 24242761, 22472082
- CYGB: PMID 20974107, 21740382, 21673132, 22558125, 22222580, 23459292
- VIPR1: PMID 21693011, 19965773, 23858404, 23609907, 24555491, 20870765
- STX2 (syntaxin 2): PMID 23373473, 22919673, 22919673, 22944735, 22920506, 23508146
- NDUFA5: PMID 20485385, 24052382, 20025616, 22504823, 23882943, 23417491
- STAT3: PMID 24632714, 23455507, 21994179, 24126402, 24126402, 24098123
- ERBB2: PMID 21305698, 22676367, 20070913, 23497415, 21552544, 20795860
- DDR2: PMID 22924852, 20390536, 22895033, 24728941, 24372034, 21343910
- SLC9A6: PMID 21641089, 21668513, 20714914, 22920243, 23539003, 22584743
- COTL1: PMID 21263075, 22675431, 21831773, 24072678, 23844722, 21653231
- PITX1: PMID 23045429, 22818743, 23523208, 24335284, 20004667, 21928119
- IL5: PMID 22289059, 19922433, 22783250, 20965746, 20526842, 23144752
- ICAM1: PMID 21501636, 22802348, 23319733, 20221757, 20232296, 20435926
- IL13: PMID 23591798, 21637025, 23375589, 22783250, 21358332, 24472626
- OCLN: PMID 23498804, 24243034, 23612054, 22790598, 21176921, 23174631
- IRF6: PMID 21128787, 20331979, 20576747, 23519159, 22268028, 21240351
- KSR1: PMID 20438349, 20488468, 21342504, 21266760, 24992537, 24418369
- TLR3: PMID 23315071, 22363584, 24706267, 20599470, 21735101, 19878930
- IL6: PMID 20483842, 23408504, 24597753, 22944599, 21858499, 21515086
- CCK: PMID 24137162, 24587096, 22072975, 22470564, 22033934, 22203860
- CFB: PMID 20337697, 22775757, 23346944, 23727653, 23681815, 22207294
- PRSS3: PMID 22791373, 25088129, 24586966, 20399789, 20146389, 20564032
- MTG1 (mitochondrial ribosome associated GTPase 1): PMID 23999287, 24550513, 20132446, 21257762, 22981860, 22329688
- TPM3 (tropomyosin 3): PMID 22843728, 21836139, 22230051, 24498967, 22159737, 20978126
- CASP3: PMID 20850232, 22024403, 20731668, 21470397, 20582408, 21926169
- CSF2: PMID 23399835, 21955615, 20433254, 20192067, 21393010, 22653698
- OPTN: PMID 23463171, 23499020, 23551504, 23825937, 24530174, 21569755
- AAA1: PMID 21441580, 20144225, 21285955, 25083864, 20462489, 20444095
- ACKR5: PMID 22944599, 21040780, 22573236, 22573236, 21087336, 19963438
- GLI2: PMID 20215000, 23792688, 20385852, 21736355, 23593170, 24080120
- PAH: PMID 22390976, 22819481, 23500046, 22385752, 19998286, 22169710
- JUP: PMID 23622502, 19966003, 20192834, 22924898, 22430887, 22114001
- TLR9: PMID 21792872, 23401600, 23218066, 20020767, 22912936, 20619456
- ROS1: PMID 23360113, 22652273, 21736589, 23715404, 22364318, 24083465
- WDTC1: PMID 24531483, 20421199, 21670267, 19840114, 21284297, 23400782
- CYREN: PMID 21489642, 22289627, 21692676, 23607037, 24138139, 23420858
- KRT12: PMID 20461073, 21059793, 22830299, 22446685, 22193245, 20546415
- EFEMP2: PMID 22870893, 23103218, 18922580, 24436665, 21274526, 21274526
- POLD4: PMID 21625567, 20233301, 22639997, 20663962, 22374403, 21045863
- AMBP: PMID 22784317, 24971135, 22333627, 22806485, 20947667, 21788542
- BCL2: PMID 21713285, 20023428, 19798108, 22342458, 21832006, 19160045
- CDCA7L: PMID 22342205, 21149584, 21666690, 22100160, 21853044, 23695435
- DEFB103A: PMID 20884123, 20339890, 23273885, 21631237, 23799010, 21148015
- ISYNA1: PMID 21911458, 22118854, 19548085, 19932105, 24563433, 24145412
- GNE (glucosamine (UDP-N-acetyl)-2-epimerase/N-acetylmannosamine kinase): PMID 20024059, 24300797, 23664307, 21062139, 23599432, 23129755
- LY96: PMID 24831026, 22589715, 23059983, 24178299, 20863319, 20625918
- BBS9: PMID 20434600, 22414934, 21656819, 22460913, 23087164, 23641336
- HPD: PMID 20081846, 22441306, 21887380, 22134037, 25064394, 19214794
- TXN: PMID 20815351, 21180705, 21402159, 21543317, 21241169, 22554821
- TYRP1: PMID 20192782, 22337236, 23799378, 22092856, 23545285, 24946596
- AKR1B1: PMID 23209098, 21751606, 24979064, 20436292, 24846743, 24062264
- FN1: PMID 22702478, 23076738, 22038608, 19943904, 21537672, 21784932
- IL2: PMID 23690028, 23560441, 22654881, 19786979, 22150716, 23727036
- EMCN (endomucin): PMID 22182211, 20480364, 23724337, 22858095, 22617798, 22057003
- MPO: PMID 21199203, 24841272, 21256739, 21525768, 21078398, 22471693
- KCNJ14: PMID 20132443, 24914185, 21565799, 24321999, 24763594, 23543709
- CDKN2A: PMID 21999159, 21617646, 24850348, 21118295, 23843993, 21314091
- ABCC10 (ATP binding cassette subfamily C member 10): PMID 23749207, 20427821, 21782926, 22492740, 22481418, 22170306
- HAMP (hepcidin antimicrobial peptide): PMID 21683423, 21073978, 23424282, 21684631, 22511989, 23603124
- CYCS: PMID 23036909, 22708611, 21739361, 21630714, 21748442, 24662147
- STAT1: PMID 20807722, 22719255, 24967823, 20428250, 21772053, 20090833
- NLRC4 (NLR family CARD domain containing 4): PMID 21687424, 23529619, 22079982, 22079982, 23012363, 20722078
- IL12B: PMID 21402756, 21753150, 21454475, 22448290, 24453114, 24130820
- CD53: PMID 24772035, 22859615, 21965342, 21326597, 21288480, 21812841
- EEF1A1: PMID 21402928, 22290948, 23291527, 22129600, 19800034, 22119885
- TRAPPC9: PMID 20633281, 20580738, 22860590, 23256502, 21334881, 23312797
- ITGB2: PMID 21645978, 22367054, 22705261, 23936303, 22907484, 23284825
- GTF2A1L: PMID 20399627, 22408697, 23261507, 22475009, 24706390, 21228920
- NELFCD: PMID 20164434, 21896082, 23458832, 23182712, 21752553, 22420875
- SOD1: PMID 22320351, 24335957, 20936276, 21272103, 21124845, 24283571
- SNRPB: PMID 22609711, 22487131, 19748265, 24140854, 20137803, 20371177
- RNASE3: PMID 21192951, 22858676, 20071573, 22123973, 20398218, 20059679
- NOD1: PMID 23684300, 21341753, 20519512, 21722177, 21722177, 22370813
- CSH1 (chorionic somatomammotropin hormone 1): PMID 20829282, 20617352, 21621576, 20224541, 20558045, 20087750
- NONO: PMID 21545417, 20199592, 23146643, 20651035, 22443157, 22102247
- APRT: PMID 22253593, 24055962, 20826126, 21998591, 21178412, 20370836
- AMY2A (amylase alpha 2A): PMID 24618221, 23301812, 20159465, 21726374, 20967449, 22412891
- TLR5: PMID 23180076, 23180076, 22827462, 22434932, 23858404, 22720339
- NACC1: PMID 22647788, 25015614, 20963722, 21514430, 23220915, 22940554
- IL4: PMID 21247655, 21247655, 23458832, 20832364, 21402756, 22712288
- F9: PMID 20485435, 23213528, 22353774, 23429275, 24737328, 21520894
- DEFA4: PMID 22386007, 23624615, 20546915, 21057979, 22087233, 20508130
